# GO0045732 positive regulation of protein catabolic process

Organism: Mus musculus
Source: miEAA, miRWalk GO mature

microRNAs (26):
- mmu-miR-30e-5p
- mmu-miR-34b-5p
- mmu-miR-136-5p
- mmu-miR-26a-5p
- mmu-miR-24-3p
- mmu-miR-324-3p
- mmu-miR-149-5p
- mmu-miR-106a-5p
- mmu-miR-17-5p
- mmu-miR-340-5p
- mmu-miR-223-3p
- mmu-miR-145a-5p
- mmu-miR-301b-3p
- mmu-miR-206-3p
- mmu-miR-425-5p
- mmu-miR-181a-5p
- mmu-miR-541-5p
- mmu-miR-9-5p
- mmu-miR-124-3p
- mmu-let-7b-5p
- mmu-miR-20b-5p
- mmu-miR-7b-5p
- mmu-miR-92a-3p
- mmu-miR-19b-3p
- mmu-miR-1a-3p
- mmu-miR-758-3p
